NT5C3
Homo sapiens, Enrichr library BioPlex 2017

Set type: proteins that physically interact with the named protein or belong to its complex
Resource: http://bioplex.hms.harvard.edu/

Genes (11):
- BZW2 (basic leucine zipper and W2 domains 2)
- CPVL (carboxypeptidase vitellogenic like)
- DPEP1 (dipeptidase 1)
- GHITM (growth hormone inducible transmembrane protein)
- HTR2C (5-hydroxytryptamine receptor 2C)
- KCNA5 (potassium voltage-gated channel subfamily A member 5)
- RAB11B (RAB11B, member RAS oncogene family)
- RSPH14 (radial spoke head 14 homolog)
- SLC39A12 (solute carrier family 39 member 12)
- SLC39A4 (solute carrier family 39 member 4)
- TBC1D22B (TBC1 domain family member 22B)
